Organism: Mus musculus
Source: Rat Genome Database disease ontology annotations
Evidence codes: IAGP association of genotype and phenotype; ISO sequence orthology

Genes annotated directly (33):
- Tnnt2 (troponin T2, cardiac): ISO from CTD PMID:12600890
- Dsp (desmoplakin): ISO from ClinVar PMID:23396983
- Cic (capicua transcriptional repressor): ISO from ClinVar
- Nppb (natriuretic peptide type B): ISO from CTD PMID:20339970
- Ank2 (ankyrin 2, brain): ISO from ClinVar PMID:25741868
- Mybpc3 (myosin binding protein C, cardiac): ISO from ClinVar PMID:11499719
- Scn5a (sodium channel, voltage-gated, type V, alpha): ISO from ClinVar PMID:16199547; ISO from CTD PMID:18848812
- Dsc2 (desmocollin 2): ISO from ClinVar PMID:25741868
- Ptpn11 (protein tyrosine phosphatase, non-receptor type 11): ISO from ClinVar PMID:25741868
- Gnai2 (G protein subunit alpha i2): ISO from ClinVar; ISO PMID:9637720
- Cacna1c (calcium channel, voltage-dependent, L type, alpha 1C subunit): ISO from ClinVar PMID:25741868
- Ttn (titin): ISO from ClinVar PMID:23396983
- Trpm4 (transient receptor potential cation channel, subfamily M, member 4): ISO from ClinVar PMID:25741868
- Ldb3 (LIM domain binding 3): ISO from ClinVar PMID:25741868
- Kcnj2 (potassium inwardly-rectifying channel, subfamily J, member 2): ISO from ClinVar PMID:15851159; ISO from CTD PMID:17546530
- Lama4 (laminin, alpha 4): ISO from ClinVar PMID:17576681
- Ryr2 (ryanodine receptor 2, cardiac): ISO from ClinVar PMID:11208676; ISO from CTD PMID:18052993
- Casq2 (calsequestrin 2): ISO from CTD PMID:18052993; ISO from ClinVar PMID:25741868 | susceptibility, ISO PMID:11704930
- Lmna (lamin A): ISO from CTD PMID:15996213
- Ppp3ca (protein phosphatase 3, catalytic subunit, alpha isoform): IAGP PMID:15537502
- Eya4 (EYA transcriptional coactivator and phosphatase 4): ISO from ClinVar PMID:25741868
- Prkag2 (protein kinase, AMP-activated, gamma 2 non-catalytic subunit): ISO from ClinVar PMID:24033266
- Abcc9 (ATP-binding cassette, sub-family C member 9): ISO PMID:15115899
- Kcna5 (potassium voltage-gated channel, shaker-related subfamily, member 5): ISO from ClinVar PMID:25741868
- Jup (junction plakoglobin): ISO from ClinVar PMID:24033266
- Raf1 (Raf1 proto-oncogene, serine/threonine kinase): ISO from ClinVar PMID:24033266
- Nos3 (nitric oxide synthase 3, endothelial cell): ISO from CTD PMID:11761419
- Atp2a2 (ATPase, Ca++ transporting, cardiac muscle, slow twitch 2): susceptibility, ISO PMID:24048583
- Epo (erythropoietin): ISO from CTD PMID:18156309
- Pkp2 (plakophilin 2): ISO from ClinVar PMID:15489853
- Creld1 (cysteine-rich with EGF-like domains 1): ISO from ClinVar PMID:25741868
- Hcn4 (hyperpolarization-activated, cyclic nucleotide-gated K+ 4): ISO from ClinVar PMID:28492532
- Mylk2 (myosin, light polypeptide kinase 2, skeletal muscle): ISO from ClinVar PMID:25741868

Further genes annotated to more specific terms (17):
Akap9, Calm1, Calm3, Col11a1, Dsg2, Fbn1, Fkbp1b, Gabra1, Kcne1, Kcnh2, Kcnq1, Klhl8, Tango2, Tecrl, Tpm1, Trdn, Vangl1

Disease: Ventricular Tachycardia
An abnormally rapid ventricular rhythm usually in excess of 150 beats per minute. It is generated within the ventricle below the BUNDLE OF HIS, either as autonomic impulse formation or reentrant impulse conduction. Depending on the etiology, onset of ventricular tachycardia can be paroxysmal (sudden) or nonparoxysmal, its wide QRS complexes can be uniform or polymorphic, and the ventricular beating may be independent of the atrial beating (AV dissociation).
Identifier: DOID:9005141
Synonyms: Ventricular Tachycardias
Parent terms: is a Tachycardia
Child terms with annotated genes: catecholaminergic polymorphic ventricular tachycardia (19); Torsades de Pointes (9); Familial Ventricular Tachycardia (3)
